Organism: Rattus norvegicus
Source: ChIP-Atlas target genes
Method: ChIP-seq peaks within 5 kb of the transcription start site, averaged over public experiments; at most 1,000 genes are listed

Genes ranked by mean peak score (176):
Wwox, Ddr2, Myof, LOC257642, Mageb4, Spetex2a, Prl7a4, Spetex2e, Spetex2d, Spetex2c, Spetex-2F, Tnn, Eloa2l, Eqtn, Krt72, Kbtbd2, Or9g20, Vom2r59, Vom2r61, Tnfsf11, Cdkn2aip, Or13m2, Slc22a22, Lrrc10, Spink6,
Or8b3, Si, Drp2, Slc4a7, Or8g20, Or2ak6e, Spetex2h, Spetex2g, Spetex2b, Dnmt3a, Ces2g, LOC498592, Or51g1, LOC297756, Or5a1, Fam184b, Rnase3, Api5, Hdlbpl2, Prl6a1, Or8b53b, Pls1, Pcdhac2, Aadacl4fm1, Hif1a,
Or10al4c, Me3, Cyp2c24, C6, Gng12, Yipf7, Lsm12, G6pc3, Ftmt, Or6d15, Or5ae1, Or10x1, Or1j12b, Ikzf5, Acadsb, Or5w19, Or5w8, Lmbrd1, Tas2r124, Sval1, Or2t48d, Or2y1e, Fmo3, Or5p5, Or6n2,
Zg16b, Hist3h2ba, H2ac25, H2bc27, Mrap2, Acsm3, Klrc1, Dnajc15, Lilrb4, Luzp1, Slc17a2, RT1-M10-ps1, Rpl39, Or12e8, Bpifa2, Zfp54, Pcdhb5, Decr1, Slc14a2, Or12e9, Matn3, Lgals7, Ext2, Vom2r55, Or1e21,
Klrb1, Vom2r26, Trim66, Or52ae10, Nipsnap3b, Morc1, Pon3, Or4f15, Or11a4, Or1o2, Fndc3a, Slpi-ps2, Or10u3b, Ins1, Or5ak25, Elk1, Cdkn2b, Vom1r90, Cyp2j10, Wdr75, Or10ab4, Or1f30, Speer4cl5, Pate7, Or5w13b,
Nt5c3a, Miso1, Osbpl6, Or4c11, Ly9, LOC100362110, Fcgr2a, Brinp1, RT1-M1-2, Or4b1, Or2l13, Tigar, Ankrd29, Cblif, Hdhd5, Or2a57, Gabpb1l, Crp, Bms1, Marchf3, Rps6ka6, Fkbp9, Spnl1, Zbtb20, Vom2r53,
Tlr6, Scgb1b24, Apbh, Shisa2, Med27, Ifnk, Cntn3, Fkbp10, Vom2r2, Rbmx, Rn18s, Lao1, Kcnip1, Ccdc60, Vom2r11, Sult1b1, Or2y14, Htr2a, RT1-A2, Serpina3c, Cyssl1, Kif2a, Galnt13, Cxcr1, Orc2,
Vom2r30

Factor: Hils1 (histone linker H1 domain, spermatid-specific 1)
